# absent tongue squamous epithelium

Organism: Mus musculus
Source: Mouse Genome Informatics, Mammalian Phenotype annotations of single-gene genotypes

missing the scaly epithelial layer of the tongue

Genes whose perturbation gives this phenotype (1):
- Trp63 (transformation related protein 63): Trp63<tm1Fmc>/Trp63<tm1Fmc> PMID:10227294

Identifier: MP:0000766
Synonyms: absence of tongue squamous epithelium; loss of tongue squamous epithelium
Parent terms: is a abnormal tongue squamous epithelium morphology
